regulation of intracellular protein transport
Homo sapiens, Harmonizome dataset GO Biological Process Annotations 2023

Any process that modulates the frequency, rate or extent of the directed movement of proteins within cells. (Gene Ontology, GO_0033157)

Link: http://amigo.geneontology.org/amigo/term/GO_0033157
Set type: biological process
Association: gene-biological process associations from curated gene annotations
Measurement: association by literature curation

Genes (37):
- BCAS3 (BCAS3 microtubule associated cell migration factor)
- OAZ2 (ornithine decarboxylase antizyme 2)
- CEP131 (centrosomal protein 131)
- TGFB1 (transforming growth factor beta 1)
- PDCD10 (programmed cell death 10)
- FRAT1 (FRAT regulator of Wnt signaling pathway 1)
- PTPN14 (protein tyrosine phosphatase non-receptor type 14)
- OAZ1 (ornithine decarboxylase antizyme 1)
- KIF20B (kinesin family member 20B)
- PRR5L (proline rich 5 like)
- SIRT7 (sirtuin 7)
- PLK3 (polo like kinase 3)
- SH3TC2 (SH3 domain and tetratricopeptide repeats 2)
- RAB29 (RAB29, member RAS oncogene family)
- FRAT2 (FRAT regulator of Wnt signaling pathway 2)
- VAMP2 (vesicle associated membrane protein 2)
- ATP13A2 (ATPase cation transporting 13A2)
- RUFY3 (RUN and FYVE domain containing 3)
- ICE1 (interactor of little elongation complex ELL subunit 1)
- LCP1 (lymphocyte cytosolic protein 1)
- ADIPOQ (adiponectin, C1Q and collagen domain containing)
- RIPOR1 (RHO family interacting cell polarization regulator 1)
- GCC2 (GRIP and coiled-coil domain containing 2)
- NDEL1 (nudE neurodevelopment protein 1 like 1)
- TPR (translocated promoter region, nuclear basket protein)
- UHMK1 (U2AF homology motif kinase 1)
- BMP4 (bone morphogenetic protein 4)
- ZFAND1 (zinc finger AN1-type containing 1)
- CEP290 (centrosomal protein 290)
- PCNT (pericentrin)
- IFI27 (interferon alpha inducible protein 27)
- ERGIC3 (ERGIC and golgi 3)
- GSK3B (glycogen synthase kinase 3 beta)
- TENM1 (teneurin transmembrane protein 1)
- B3GAT3 (beta-1,3-glucuronyltransferase 3)
- MBD1 (methyl-CpG binding domain protein 1)
- PTPN1 (protein tyrosine phosphatase non-receptor type 1)
